Transcription factor: FOXN3 (forkhead box N3)
Species: Homo sapiens
Database: ChEA3, Enrichr query co-occurrence library
Content: the 300 genes that most often appear with the factor in gene lists submitted for enrichment analysis

Co-occurring genes (298):
NCOA3, ARID5B, CTDSP2, PXDN, HHAT, NFIA, ZMIZ1, LPP, LRIG1, IGF1R, FOXP1, NFIB, ZFHX3, CHD6, TCF7L2, RORA, PIK3R1, HOOK2, TNS3, ATXN1, NAV2, ZBTB20, CDK6, AHNAK, FOXO3,
KLHL24, UTRN, KLF9, BHLHE40, FOXO1, NR3C1, JARID2, PLPPR3, DPYSL2, SGK1, PDPK1, HIPK2, ETS1, ZFP36L1, AFF1, TNS1, AKAP13, TGFBR2, CELF2, PRKCA, DST, RERE, AURKB, BTG1, DDR2,
PBX1, EGR1, ARID1B, ZEB2, TXNIP, AUTS2, KLF12, NEDD4L, KLF6, SMARCA2, NCOR2, SASH1, ZFP36L2, PRKCSH, MEF2C, LIFR, SORL1, CHD9, BCL6, CELSR1, DLEC1, SOX4, IRS2, CRIM1, ABCA1,
ABLIM1, FNDC3B, SVIL, HOOK1, SYNE2, PSD3, SMAD3, DDIT4, RUNX1, MBNL1, BTG2, TRIO, PALLD, DUSP12, MTSS1, FRMD4A, ITPR2, ITM2C, FOS, SH3PXD2A, TACC1, TRAF3, CITED2, BACH2, CD44,
DNPEP, PDE4D, PLPP3, MACF1, ID2, EPAS1, ASAP1, SORBS1, ATP2B4, PTP4A3, MED13L, NDRG1, TEAD1, FYN, JUN, CADM1, SMIM29, SLC38A2, PKN1, TSC22D3, CCNG2, POLR1G, RPS6KA2, NFIX, SMAD7,
PDCD4, TGFBR3, CNKSR3, CUX1, MLF2, MAF, SYNE1, NRIP1, RBMS1, RBMS3, TLE4, ELMO1, SPTBN1, SATB1, KAT6B, CHD7, PIGU, DUSP6, ROBO1, ADD3, ANK1, MTUS1, TNRC6B, IL6ST, HECA,
KLF13, ZMYND8, MSI2, MYH9, FAT1, ANK3, PRNP, HIVEP2, MBNL2, PNRC1, FGFR2, ABHD2, MYO10, SSBP2, KLF7, GSE1, RREB1, PRKCE, PTCH1, ITPR1, PTPRG, BMPR2, PITPNC1, EGFR, TRIM2,
MARCKS, KLF4, TSC22D1, ST3GAL1, FBXO32, ST6GAL1, SERPINB8, ANK2, ARHGEF3, APBB2, GAS7, FKBP5, NEDD9, ETV6, ID3, TRPS1, FGFR1, KCNMA1, NR2F2, HDAC4, KLF3, CCND2, YPEL2, FLNB, MRTFA,
APP, ARHGAP26, AFF3, ADGRL2, KIAA1217, MAML3, XYLT1, LPAR1, CALD1, CREBRF, LPIN1, MYCBP2, ACTN1, EXT1, GSN, EBF1, SNX29, SLC44A1, RUNX1T1, WNK1, SESN3, AGAP1, CDKN1A, NELL2, VAV3,
PITRM1, CBLB, RHOB, LCOR, RXRA, IRF2BP2, ARID1A, MAML2, CDK19, MXI1, CREB3L2, PDE4B, KIF1B, LIMCH1, NFAT5, NOTCH2, NFIC, TIMP3, JMJD1C, DIP2C, IQGAP2, PARD3, HBP1, BCL2, MEF2A,
IRS1, THBS1, SORBS2, NAV1, ABR, CPEB4, ALCAM, PCMTD1, LAMC1, RIN2, PAG1, PFKFB3, PTPRD, CHD2, ZBTB16, TIAM1, TRAK1, DAAM1, ETS2, INSIG1, AKAP12, MAST4, AKT3, CLIC4, HEG1,
JAG1, KMT2C, TPM1, LTBP1, SETBP1, BAZ2B, PHACTR2, MAP4K4, ZHX2, NREP, TBL1XR1, NLRP6, TCF12, DOCK9, MYLK, ZEB1, LRRFIP1, COL5A1, EPHA4, MAP1B, IGFBP5, PCNX1, SLC38A1
